GO term: serine-type exopeptidase activity
Species: Gallus gallus
Database: Gene Ontology annotations
Description: Catalysis of the hydrolysis of a peptide bond not more than three residues from the N- or C-terminus of a polypeptide chain by a catalytic mechanism that involves a catalytic triad consisting of a serine nucleophile that is activated by a proton relay involving an acidic residue (e.g. aspartate or glutamate) and a basic residue (usually histidine).
Identifier: GO:0070008
Parent terms: is a serine-type peptidase activity; is a exopeptidase activity
Child terms with annotated genes: serine-type carboxypeptidase activity (3); tripeptidyl-peptidase activity (2)
Aspect: molecular function
Evidence codes: IEA electronic annotation

Genes annotated directly (2):
- DPP7 (dipeptidyl peptidase 7): enables, IEA
- PRCP (prolylcarboxypeptidase): enables, IEA

Further genes annotated to more specific terms (4):
TPP2, CTSA, SCPEP1, TPP1
